torsion dystonia 4
Danio rerio, Alliance of Genome Resources disease annotations

A dystonia that is characterized by progressive laryngeal and cervical dystonia (onset in the second to third decade of life) followed by involvement of other muscles, such as the neck or limbs that has material basis in autosomal dominant inheritance of heterozygous mutation in the tubulin beta 4A class IVa (TUBB4A) gene on chromosome 19p13.

Identifier: DOID:0090041
Synonyms: dystonia musculorum deformans 4; DYT4; hereditary whispering dysphonia; torsion dystonia 4, autosomal dominant; torsion dystonia 4, autosomal dominant type
Parent terms: is a autosomal dominant disease; is a Voice Disorders; is a Dystonia Musculorum Deformans
Evidence codes: IEA electronic annotation

Associated genes (1):
- zgc:65894 (zgc:65894): implicated via orthology, IEA based on TUBB4A (Hsa)
